Organism: Homo sapiens
Source: ChEA3 tissue library, brain
Content: genes co-expressed with the factor in samples of this tissue

Co-expressed genes (300):
POU4F1, SPI1, LAPTM5, PIK3R5, NCF4, HCK, FCGR3A, C1QC, TMEM176B, C1QB, HCLS1, PARVG, BCL2A1, C1QA, IL10RA, CTSB, IGLV1-47, CD14, C3AR1, IGHV5-51, HLA-DRB1, CD74, IGLV3-1, LCP1, CYBB,
IGLC2, CSF1R, CD163, AC069368.3, ITGAM, IGHM, IGLC3, IGLV2-14, ALOX5AP, CD53, CYP4F23P, IGKV2-30, IGLV1-44, IGLV2-11, RP11-136G2.1, AC021021.1, RGS1, ZFP36, TYROBP, CCL22, IGHA1, IGHV4-4, HLA-G, FTL, SASH3,
CYBA, FYB1, CCR5, IGLV2-8, GNAI2P1, JUNB, MS4A4A, CD300A, MRC1, SHC1P1, EBI3, CCL17, MARCO, SNRPCP8, CD3D, LCP2, CCL18, FTH1P5, IGHJ6, AP000593.5, TUBB8P6, LGMNP1, SLCO2B1, POTEKP, GABRR1,
ACTG1P21, APBB1IP, HLA-DRA, IGKV1-16, ATP5PBP7, ACTBL2, FTH1P2, S100A9, GPNMB, IBSP, HLA-K, P2RY10, AIF1, GS1-304P7.1, RP11-241F15.9, UNC93B1, FTH1P16, TREM1, AP1B1P2, PFN1P10, NXPH1, CCR1, RP11-1036E20.7, SAR1AP1, APOC4-APOC2,
TREM2, CD2, RP11-804M7.2, RP11-451J24.1, ACTR3P3, HLA-B, FAM20C, AQP9, HLA-DPA1, RP11-467N20.7, RP11-385M4.2, RP11-396C23.3, RP11-543B16.2, SNRPCP15, AC079305.5, BATF, TUBB8, PKMP2, RP11-481K9.4, CD5L, PPIAP22, LA16C-3G11.7, RP3-432I18.1, LIPJ, COX5BP1,
PGAM1P2, RP11-452K20.1, PRR13P4, ATP5F1BP1, CD86, TRBC1, RP11-344H11.5, RP11-467L13.4, RP11-815J4.5, RP11-109P14.8, C3, MRPL9P1, CHI3L1, IFI30, CFL1P4, EIF1P4, SRRM1P2, UBBP1, GAPDHP63, ADIPOR1P1, RP11-958J22.2, RP11-28P17.3, IGLV1-40, GAPDHP29, CEBPD,
ONECUT2, SDHDP2, NLRP13, PFN1P11, ARHGAP4, HMOX1, FTMT, RP11-549B18.3, HLA-DMB, SLC31A1P1, PHB1P10, CAPG, COX6CP10, FCGBP, TMIGD3, CTSZ, CD68, IGKV3-11, CYCSP48, COX6CP16, CAP1P2, PCED1CP, HLA-A, RP11-249C24.12, NECAP1P1,
LETM1P2, POTEJ, SPP1, RP11-305L7.5, CTSA, RP11-416L21.2, B3GNT2P1, TIMP2, CD8B, BTF3P9, CTB-31N19.2, LCN6, GAPDHP44, HSPA8P14, UBE2QL1, TUBB4BP7, F13A1, CXCR3, AC005795.1, RP11-641C17.1, PKMP4, HLA-DRB3, ITGB2, CXCL8, SLC25A5P8,
SDC4P, AC079112.1, RP11-77P16.1, RP11-514O12.4, CTSS, ALDOAP2, AC092573.2, PKLR, UBBP3, RP11-92C4.4, HINT1P2, CXCR1, KB-1205A7.1, CTA-714B7.4, RP11-149F8.4, OSM, CXCL13, CD52, IFNG, RIOK3P1, TLR8, PTP4A1P2, PRSS38, CCNQP1, CSF2RB,
SIGLEC7, RP11-147K6.2, APOC1, EGLN1P1, TECRP2, ARHGDIB, ABI3, ADORA3, RP11-96L14.8, LAPTM4A, AC006445.6, PSAT1P2, MT1P3, TAS2R41, GBP2, RUFY4, PSMD8P1, RAP1BP1, RP4-744I24.4, CYB5AP4, RP11-804H8.5, SNAP23P1, HLA-C, MMP9, RP11-343B5.1,
GPX1P1, ARHGAP30, CCNQP2, SUMO1P1, RP11-286H14.4, HLA-DPB1, AC009541.1, SLC25A5P5, ACTL10, BTK, IFNA17, ALDOAP1, FPR1, MED6P1, RP4-580O19.2, DYNLL1P3, RAB3IL1, NEFM, RBMY2TP, CST9LP1, RP3-426I6.2, SIGLEC1, ARL6IP1P1, RP11-177C12.4, CNN2P10,
CTC-512J14.7, CTC-448F2.3, RCC2P4, TMEM59, RP11-361A23.3, TRAV3, RP3-400B16.2, GAPDHP65, IGHV3-7, RP11-216M21.4, BCRP1, TUBB8P9, IGHJ4, IGLC1, RP11-615I2.3, PLVAP, CLIC1P1, OR5BS1, CCT4P1, RP11-166J22.1, RP11-716A19.3, RAB1C, SPOCD1, RP11-471J7.1, TREML1

Transcription factor: MAFB (MAF bZIP transcription factor B)
